# type 1 melanin-concentrating hormone receptor binding

Organism: Rattus norvegicus
Source: Gene Ontology annotations
Aspect: molecular function
Evidence codes: IBA biological aspect of ancestor; IDA direct assay

Binding to a type 1 melanin-concentrating hormone receptor.

Genes annotated directly (1):
- Pmch (pro-melanin-concentrating hormone): enables, IDA PMID:10421367; IBA

Identifier: GO:0031777
Parent terms: is a melanin-concentrating hormone receptor binding
